Gene list: intermediate stratum of Hb
Species: Mus musculus
Database: Enrichr library Allen Brain Atlas
Set type: genes expressed above or below the brain average in a brain structure
Resource: http://www.brain-map.org/

Up-regulated or higher (301):
Abhd12b, Acsl3, Adamts3, Agfg1, Akr7a5, Alpk1, Amigo2, Amotl1, Amt, Ankrd23, Ankrd34c, Ankrd52, Ano1, Arid5b, Atp11a, Avpi1, Axin2, Bpifb4, Brdt, Btg4, Btnl2, C11ORF88, C1ORF189, C9ORF117, C9ORF142,
Ca9, Cables1, Calb2, Casp2, Cbln2, Cbln4, Ccar1, Ccdc28a, CCL3L3, Cd63, Cdhr4, Cenpi, Chrna3, Chrnb3, Chst10, Chst2, Chst7, CLEC18B, Clmn, Cnmd, Cnn2, Cntn4, Col12a1, Col5a3, Cr1l,
Crb1, Creg1, Cspp1, Csrp2, Ctnnb1, Ctnnbip1, CXORF66, Ddah1, Ddhd1, Dgcr8, Dnase1, Dpysl5, Dtx3, Dynlrb2, Ehmt2, Elf1, Elfn1, Elmo1, Epha1, Ero1b, Erp27, F2r, Fabp7, Fah, Fam181b,
Fancl, Fcgr2b, Fhad1, Fhod3, Flrt1, Fut7, Fzd5, Fzd7, Gabbr2, Gabra4, Gask1a, Gbx1, Gbx2, Rgs16, Gdpd5, Gli3, Gna13, Gpr151, Gpr153, Gpr179, Gpr4, Grb14, Grid2ip, Grin2d, Grm1,
Gsc2, Gss, Gstm2, Gsto2, Higd1c, Hjv, Hook1, Hrh3, Htatsf1, Id4, Idh2, Igsf5, Ilk, Inmt, Inpp4b, Inpp5a, Insl6, Iqub, Irag1, Irx2, Jpt2, Jup, Kcna4, Kcnh8, Kcnj12,
Kctd8, Kif13a, Kiss1r, Kitl, Klk14, Klrb1, Krt71, L1cam, Lamc3, Lars2, Lef1, Lefty2, LHFP, Lhfpl2, Lhfpl3, Lin9, LOC102288414, Lrp1b, Lrrc3b, Lrrc46, Lrrc55, Lrtm2, Ly6g6c, Lypd6, Mad2l2,
Maoa, Maob, Map3k6, Mcub, Mgat4c, Mitf, Mme, Mmut, Morn4, Mpi, Mrpl33, Mrps28, Mtnr1b, Mtx2, Myo1h, Necab3, Nek6, Nek7, Nhlh2, Nkd1, Nos2, Npr1, Npr2, Nptx2, Npy2r,
Nrip3, Nrn1, Ntng1, Odad2, Oprm1, Or10q1, Or14j1, Id3, Or2ag1, Or4c3, Otx2, Paqr8, Patz1, Pcdha5, Pcdhgb7, Pcgf5, Pigb, Pip5k1b, Pkib, Plekhb1, Plekhg1, Pmvk, Pou4f1, Pou5f2, Ppil6,
Ppm1n, Ppp1r11, Prkaa2, Prkch, Prkcq, Prnd, Prokr2, Prox1, Ptpdc1, Ptpn14, Ptpn3, Ptpn4, Rad50, Ramp3, Rap1b, Rasl11a, Rbpms2, Rcsd1, Rest, Rgma, Ring1, Ripk4, Robo1, Rora, RSPH3,
Rspo3, Rxfp2, Samd11, Scgn, Scml4, Scrn1, Scube1, Sdc2, Sdk2, Sema3d, Septin10, Serpinf2, Sh3bp4, Sh3d19, Shisa9, Shisal1, Slc10a2, Slc18a3, Slc25a42, Slc28a1, Slc29a1, Slc39a11, Slitrk6, Sntb1, Snx29,
Snx31, Spata18, Spen, Stx3, Stx5a, Stxbp4, Sulf1, Susd2, Syt9, Tac2, Taf1, Tbck, Tcf7l2, Tecta, Tekt1, Tgds, Tgfb2, Thsd7a, Timp3, Tlr9, Tm4sf20, Tmem163, Tmem176b, Tmem35a, Tmem87b,
Tmem89, Tnc, Tox, Trim14, Tspan4, Ttc27, Uap1l1, Ubap2, Ube2e3, Ulbp1, Vangl1, Vav2, Vav3, Wbp1, Wfikkn2, Wif1, Wt1, Xkr9, Zbp1, Zdhhc22, Zfp423, Zic1, Zmym4, Zmym6, ZNF384,
Zpld1

Down-regulated or lower (300):
Abca1, Acads, Adamtsl5, Adat1, Adcy3, Adh7, Adrb2, AMELY, Ankrd49, Ap4b1, Aplf, Apoa4, Art4, Asgr1, Atg10, Atp6v0a4, Atp6v1b1, Bcl7b, Bid, Bmper, Brix1, Bub1, C10ORF10, C10ORF76, C1ORF177,
C5ORF22, C7ORF34, Casp14, Cavin2, Cby3, Ccdc106, Ccdc70, Cckar, Cckbr, Ccn2, Cd302, Cdc42ep1, Cdkn2d, Cenpq, Cldn10, Clip4, Cmbl, Cmtm3, Cndp2, Col6a1, Creb3l3, Crispld2, Scp2, Ctf1, CYP4F8,
Cyth4, Cytl1, Dcaf10, Dcaf17, Dctd, Ddah2, Depdc1b, Det1, Dexi, Dhrs7c, Dkkl1, Dlx1, Dlx2, Dlx5, Dnajb12, Gpt, Dpf2, Dse, Duoxa1, Dvl2, Eif3b, Eif4enif1, Elmod1, Entpd6, Eps15l1,
Erbb2, Ercc3, Esrp2, Etaa1, Etv3, Fam149b, Fam162a, Fam76b, Fanca, Fgf20, Fhl2, Fhl5, Fosl2, Foxd3, Gad1, Gad2, Galk1, Galnt11, Galnt4, Gba1, Gin1, Glis2, Gmfb, Gnaz, Gnb5,
Golga4, Golt1a, Gpatch3, Gphn, Gpn2, Gpr87, Grhpr, Gsta3, Gstm5, Gtf2h2, GZMH, Hemk2, Hes6, Hlcs, Hnf1b, Hs3st3a1, Hspa14, Htr6, Htra1, Iapp, Ifng, Igf2bp1, Igf2bp2, Igf2bp3, Igsf3,
Igsf9, Inhbc, Ints7, Jaml, Jrk, Kash5, Kat2b, Kcna10, Kcnc4, Kcnv2, Kif2c, Krt28, Krt7, Lair1, Lcmt1, Lefty1, Lgals2, Lman1, Lmo2, Lsm2, Lsm4, Lxn, Lysmd2, Mapkap1, Mapre1,
Mcrip2, Med31, Meis2, Melk, Metrnl, Mfsd6l, Mmp11, Mrps12, Mrps35, Msln, Msrb2, Mtf1, Mtmr9, Muc6, Mypn, Naa10, Nfu1, Nfyb, Niban1, Nlrp6, Nqo2, Nr1i3, Nrap, Nt5c1b, Nudt21,
Or51d1, Or5a1, Osbpl6, Otud6b, P2rx3, P2ry12, Pcdhb14, Pdcd11, Pde11a, Pfn4, Phactr1, Phtf1, Pif1, Pipox, Pla2g10, Pla2g4a, Plaat3, Plxnd1, Pnck, Pofut1, Polr3a, Ppm1j, Prelid3a, Rax, Prss56,
Ptgir, Ptpn22, Pxn, Rab19, Rab39a, Rab3d, Rab7b, Rabep2, Rasgef1c, Rbck1, Rcan1, Rerg, Retn, Rfk, Rhcg, Rnf185, Rnf40, Rps19, Rps6ka6, Rpusd1, Rrp36, Rundc1, Sbno1, Sbsn, Sdf2l1,
Sla, Septin1, Serpine1, Sfrp1, Sgcd, Sgo1, Sh3bp1, Shisal2b, Shroom2, Sinhcaf, Sirt3, Sirt5, Slc11a2, Slc16a14, Slc16a4, Slc19a2, Slc26a8, Slc28a2, Slc32a1, Slc33a1, Slc35b2, Slc38a7, Slc45a3, Slco4a1, Sms,
Snrnp27, Snrpb2, Sost, Spata19, Ssbp2, Sstr3, Stat5b, Stc1, Styxl1, Syap1, Sytl5, Tbl3, Tbrg4, Tcaf2, Tfap2a, Tgif1, Thtpa, Tmc5, Tmem100, Tmem101, Tmem125, Tmem140, Tmem143, Tmem14c, Tmem218,
Tmem39b, Tmprss11e, Tnfrsf12a, Trappc2l, Trh, Trib2, Trim25, Trnau1ap, Tssc4, Ttl, Twf1, Txnl4a, Ugp2, Vamp8, Washc1, Wdr11, Wdr18, Wdr62, Yipf7, Zc3hc1, Zcwpw2, Zfat, Zfp202, Zg16, ZNF184
